Organism: Homo sapiens
Source: ChEA3 tissue library, all tissues
Content: genes co-expressed with the factor in samples of this tissue

Co-expressed genes (300):
IGKV1OR9-2, RP11-236P24.1, DNASE2B, AP001052.1, LRRIQ4, BRD7P5, KIF5C, COX5BP6, RP11-56B16.1, SIRPAP1, MLYCD, PLET1, HYAL3, SEPTIN7P8, FAM53A, ZNF221, GS1-124K5.9, CTD-2126E3.5, CPLANE2, GNAZ, LYRM1, H3-7, SPDYE9, RP13-608F4.5, DDAH2,
ARHGAP28, RP11-20I23.3, RP11-649E7.8, ZNF786, TOP6BL, ATP5F1AP2, BBS12, SAA3P, ZKSCAN1, RP11-419C5.2, FBXL8, SDCCAG8, SPDYE11, RPS15AP10, GINS4, FAM9C, FBXO3, RP11-113K21.1, C18ORF21, PIGV, RP11-480G7.2, HLA-DPA3, USP11, TTC34, BGLAP,
DND1P1, RAB3IP, LRP1B, CTD-2503O16.1, LHB, RPSAP19, CNTNAP5, LIPT2, SAYSD1, KCNE1, ENDOV, RAB22A, SPDYE8, VN1R84P, TUBE1, LRMDA, JAGN1, HNRNPA3P7, KATNAL2, RLIG1, THNSL1, PIGP, SPATA22, DGCR6L, TRHR,
AMZ2P1, ALDH7A1, CLLU1, NICN1, IFT80, MYO3B, CARD9, HMGB3P4, FADD, GPRASP2, VPS45, METTL24, OR51K1P, RIPK2, MAEL, TRIM74, RP11-507K12.1, ACOT13, MTCO1P11, RBAK-RBAKDN, SYCP1, CDK4P1, PEAK1, EML5, TULP3,
CCDC77, RP11-429P3.2, IRGM, ATG7, NSF, SERINC4, ZNF45, ANKFN1, EXOSC4, NDN, NVL, PSMC4, ZNF611, SPO11, CYTL1, EXOSC3, SLC60A1, KCND1, DNAJC17, ATG101, AC007326.1, PRSS57, HOXB1, OR7E28P, RP11-493G17.4,
CTD-2521M24.13, AC006538.4, POP7, TNFAIP1, DORIP1, HAUS4, TOPAZ1, RP11-231C14.4, TRIM73, IPO9, C17orf75, ELOC, CH507-236L23.2, CH507-338C24.2, KMT2C, BRD3OS, THA1P, SYCP3, RBFA, TIMMDC1, STK31, ZNF654, RPL36AP10, MEIS2, MOSPD2,
PHTF1, IL20RA, UFSP1, MCM6, PSMG4, TDRD6, XRCC2, PTENP1, FN3KRP, RP11-298I3.5, SLC35G5, CHIAP2, RP11-473P24.2, THSD1, TPGS1, ZNF570, VPS25, CATSPERG, EXO5, SHCBP1L, CHKB, FAM217A, CCDC171, PHAX, ZNF555,
TMEM221, ATP8A2P2, NACAP8, RP11-411B10.4, LDAF1, TVP23BP1, AC004381.6, ZNF737, TTLL7, RP11-66N5.2, DTNB, ABHD14A, RP11-101E5.7, INO80C, KLHL22, ZCWPW1, OGFOD2, CDK5, LNP1, STKLD1, RHEX, C16orf95, SCGB2B2, INCA1, CMB9-22P13.1,
MRFAP1, ZNF410, RP11-77H9.1, RAD51AP2, CATSPERE, RP11-73E6.2, SGCE, PKD2L2, PRORSD1P, RP11-576C12.1, TMEM115, TMPOP1, DDX4, RNF182, ZMAT5, MED6, ZNF702P, CPLX4, THTPA, TLL2, EZH2, ZNF800, IMPACT, HERC5, AADAT,
DNTTIP1, TCP11L1, FBXL9P, ZCWPW2, MORF4L1P1, BET1, VPS26AP1, DDX12P, GATA2, HSF2, SMIM12, RP11-777B9.4, RPUSD2, COIL, ZNF543, PLGLB1, NFX1, MAJIN, CD99P1, CZIB, RP3-347M6.2, ZNF665, FNBP1P1, NOC2LP2, SYCE1,
EIF3EP2, CTD-2206N4.4, CRHR2, EMC6, BTD, CRYGD, MCIDAS, ODC1, NCBP2AS2, STYXL1, CHTOP, CATSPERB, PPCS, PCDHGB6, RP11-263K4.1, DCTN3, C2orf81, RP11-551L14.8, HIBCH, RPS3AP54, TBC1D12, SSXP10, DNAJC2, RGMB, MRPS22,
AC097713.5, SEC62, MLLT10, LLPH, PSMD10, WDR31, ARMH1, TMCC1, COQ4, FAXC, ANKS6, PPM1AP1, PATE2, RAD17, WWOX, SMN1, FBXW9, RP11-491H9.3, TMEM44, CC2D1A, MTRES1, SLC4A1AP, PRELID2, SMAP1, MANEA

Transcription factor: TIGD6 (tigger transposable element derived 6)
